# aspartyl-tRNA aminoacylation

Organism: Canis lupus familiaris
Source: Gene Ontology annotations
Aspect: biological process
Evidence codes: IBA biological aspect of ancestor; IEA electronic annotation

The process of coupling aspartate to aspartyl-tRNA, catalyzed by aspartyl-tRNA synthetase. The aspartyl-tRNA synthetase is a class-II synthetase. The activated amino acid is transferred to the 3'-OH group of an aspartic acid accetping tRNA.

Genes annotated directly (2):
- DARS1 (aspartyl-tRNA synthetase 1): involved in, IEA; IBA
- DARS2 (aspartyl-tRNA synthetase 2, mitochondrial): involved in, IBA; IEA

Identifier: GO:0006422
Parent terms: is a tRNA aminoacylation for protein translation
